Organism: Sus scrofa
Source: Gene Ontology annotations
Aspect: molecular function
Evidence codes: IEA electronic annotation

Genes annotated directly (1):
- APEX1 (apurinic/apyrimidinic endodeoxyribonuclease 1): enables, IEA

GO term: phosphodiesterase activity, acting on 3'-phosphoglycolate-terminated DNA strands
Catalysis of the hydrolytic removal of phosphoglycolate from the 3'-terminus of a 3'-phosphoglycolate-terminated DNA strand.
Identifier: GO:0090580
Parent terms: is a phosphoric diester hydrolase activity; is a catalytic activity, acting on DNA
